Organism: Homo sapiens
Source: miEAA, GO Annotations indirect mature

microRNAs (261):
hsa-let-7a-3p, hsa-let-7a-5p, hsa-let-7b-3p, hsa-let-7b-5p, hsa-let-7e-5p, hsa-let-7f-1-3p, hsa-miR-100-5p, hsa-miR-106a-5p, hsa-miR-106b-5p, hsa-miR-10b-3p, hsa-miR-1224-5p, hsa-miR-1228-3p, hsa-miR-124-3p, hsa-miR-1245a, hsa-miR-1245b-3p, hsa-miR-1252-3p, hsa-miR-126-3p, hsa-miR-126-5p, hsa-miR-1264, hsa-miR-1266-5p, hsa-miR-1277-5p, hsa-miR-128-3p, hsa-miR-1301-3p, hsa-miR-130a-3p, hsa-miR-130b-3p,
hsa-miR-130b-5p, hsa-miR-148b-3p, hsa-miR-151a-3p, hsa-miR-155-5p, hsa-miR-16-1-3p, hsa-miR-17-5p, hsa-miR-183-5p, hsa-miR-186-3p, hsa-miR-186-5p, hsa-miR-18a-3p, hsa-miR-190a-3p, hsa-miR-193b-3p, hsa-miR-195-5p, hsa-miR-197-3p, hsa-miR-1972, hsa-miR-202-3p, hsa-miR-203a-3p, hsa-miR-205-3p, hsa-miR-20a-5p, hsa-miR-20b-5p, hsa-miR-21-5p, hsa-miR-211-3p, hsa-miR-2113, hsa-miR-216a-3p, hsa-miR-218-5p,
hsa-miR-221-3p, hsa-miR-222-3p, hsa-miR-224-5p, hsa-miR-24-3p, hsa-miR-26a-5p, hsa-miR-27a-3p, hsa-miR-27b-3p, hsa-miR-28-5p, hsa-miR-29b-3p, hsa-miR-29c-3p, hsa-miR-300, hsa-miR-301a-3p, hsa-miR-301b-3p, hsa-miR-3064-3p, hsa-miR-3124-3p, hsa-miR-3145-3p, hsa-miR-3148, hsa-miR-3151-5p, hsa-miR-3152-5p, hsa-miR-3153, hsa-miR-3163, hsa-miR-324-3p, hsa-miR-324-5p, hsa-miR-335-5p, hsa-miR-342-3p,
hsa-miR-34a-5p, hsa-miR-3529-3p, hsa-miR-3622b-5p, hsa-miR-3646, hsa-miR-365a-3p, hsa-miR-365b-3p, hsa-miR-3666, hsa-miR-3674, hsa-miR-3681-3p, hsa-miR-3689a-5p, hsa-miR-3689b-5p, hsa-miR-3689d, hsa-miR-3689e, hsa-miR-3689f, hsa-miR-373-3p, hsa-miR-374a-5p, hsa-miR-374b-5p, hsa-miR-375-3p, hsa-miR-378a-3p, hsa-miR-381-3p, hsa-miR-3926, hsa-miR-3942-3p, hsa-miR-410-3p, hsa-miR-423-5p, hsa-miR-4252,
hsa-miR-4257, hsa-miR-4264, hsa-miR-4265, hsa-miR-4269, hsa-miR-4270, hsa-miR-4282, hsa-miR-4284, hsa-miR-4287, hsa-miR-4295, hsa-miR-4296, hsa-miR-4322, hsa-miR-4330, hsa-miR-4428, hsa-miR-4433b-5p, hsa-miR-4441, hsa-miR-4445-5p, hsa-miR-4447, hsa-miR-4450, hsa-miR-4469, hsa-miR-4472, hsa-miR-4476, hsa-miR-4518, hsa-miR-4533, hsa-miR-454-3p, hsa-miR-4635,
hsa-miR-4645-5p, hsa-miR-4646-3p, hsa-miR-4666a-3p, hsa-miR-4668-5p, hsa-miR-4673, hsa-miR-4676-5p, hsa-miR-4685-3p, hsa-miR-4694-3p, hsa-miR-4701-5p, hsa-miR-4751, hsa-miR-4753-3p, hsa-miR-4755-3p, hsa-miR-4766-5p, hsa-miR-4768-5p, hsa-miR-4780, hsa-miR-4795-3p, hsa-miR-4797-3p, hsa-miR-484, hsa-miR-491-5p, hsa-miR-495-3p, hsa-miR-5004-5p, hsa-miR-500a-5p, hsa-miR-5010-3p, hsa-miR-5011-5p, hsa-miR-5092,
hsa-miR-510-5p, hsa-miR-513a-5p, hsa-miR-514a-3p, hsa-miR-514b-3p, hsa-miR-5197-5p, hsa-miR-519a-3p, hsa-miR-519b-3p, hsa-miR-519c-3p, hsa-miR-519d-3p, hsa-miR-526b-3p, hsa-miR-548a-5p, hsa-miR-548ab, hsa-miR-548ad-5p, hsa-miR-548ae-5p, hsa-miR-548ak, hsa-miR-548am-5p, hsa-miR-548ap-5p, hsa-miR-548aq-5p, hsa-miR-548ar-5p, hsa-miR-548as-5p, hsa-miR-548at-5p, hsa-miR-548au-5p, hsa-miR-548ay-5p, hsa-miR-548az-5p, hsa-miR-548b-5p,
hsa-miR-548bb-5p, hsa-miR-548c-3p, hsa-miR-548c-5p, hsa-miR-548d-5p, hsa-miR-548h-5p, hsa-miR-548i, hsa-miR-548j-5p, hsa-miR-548n, hsa-miR-548o-5p, hsa-miR-548s, hsa-miR-548t-5p, hsa-miR-548w, hsa-miR-548y, hsa-miR-551b-5p, hsa-miR-5571-5p, hsa-miR-5582-5p, hsa-miR-5584-5p, hsa-miR-559, hsa-miR-561-3p, hsa-miR-5687, hsa-miR-5688, hsa-miR-5693, hsa-miR-575, hsa-miR-580-5p, hsa-miR-583,
hsa-miR-588, hsa-miR-615-3p, hsa-miR-6165, hsa-miR-623, hsa-miR-627-5p, hsa-miR-628-3p, hsa-miR-6501-3p, hsa-miR-6507-3p, hsa-miR-6715b-5p, hsa-miR-6733-5p, hsa-miR-6739-5p, hsa-miR-6742-5p, hsa-miR-6754-5p, hsa-miR-6759-5p, hsa-miR-6780b-3p, hsa-miR-6786-5p, hsa-miR-6793-3p, hsa-miR-6796-5p, hsa-miR-6801-5p, hsa-miR-6817-3p, hsa-miR-6826-5p, hsa-miR-6833-3p, hsa-miR-6836-3p, hsa-miR-6844, hsa-miR-6845-3p,
hsa-miR-6847-5p, hsa-miR-6851-5p, hsa-miR-6857-5p, hsa-miR-6867-3p, hsa-miR-6873-3p, hsa-miR-6873-5p, hsa-miR-6876-5p, hsa-miR-6880-5p, hsa-miR-6895-3p, hsa-miR-6895-5p, hsa-miR-7-5p, hsa-miR-7110-3p, hsa-miR-7113-3p, hsa-miR-7158-5p, hsa-miR-744-5p, hsa-miR-760, hsa-miR-7847-3p, hsa-miR-7975, hsa-miR-8062, hsa-miR-8064, hsa-miR-8079, hsa-miR-8083, hsa-miR-8485, hsa-miR-873-5p, hsa-miR-889-3p,
hsa-miR-924, hsa-miR-92a-3p, hsa-miR-92b-3p, hsa-miR-93-3p, hsa-miR-93-5p, hsa-miR-940, hsa-miR-95-5p, hsa-miR-98-3p, hsa-miR-98-5p, hsa-miR-99a-5p, hsa-miR-99b-5p

microRNA set: neural crest formation (GO:0014029)
